GO term: epinephrine secretion
Species: Danio rerio
Database: Gene Ontology annotations
Description: The regulated release of epinephrine by a cell. Epinephrine is a catecholamine hormone secreted by the adrenal medulla and a neurotransmitter, released by certain neurons and active in the central nervous system.
Identifier: GO:0048242
Synonyms: adrenaline secretion
Parent terms: is a catecholamine secretion
Aspect: biological process
Evidence codes: IBA biological aspect of ancestor

Genes annotated directly (2):
- vip (vasoactive intestinal peptide): involved in, IBA
- vipb (vasoactive intestinal peptide b): involved in, IBA
